Organism: Gallus gallus
Source: Gene Ontology annotations
Aspect: biological process
Evidence codes: IEA electronic annotation

Genes annotated directly (1):
- POU3F3 (POU class 3 homeobox 3): involved in, IEA

GO term: metanephric thick ascending limb development
The process whose specific outcome is the progression of the metanephric thick ascending limb over time, from its formation to the mature structure. The metanephric thick ascending limb is the last part of the metanephric loop of Henle. Its thick, mitochondria-rich epithelium characterizes the outer medulla, and is responsible for very avid active salt transport. At the macula densa, the thick ascending limb connects to the distal convoluted tubule.
Identifier: GO:0072233
Synonyms: metanephric TAL development
Parent terms: is a thick ascending limb development; is a metanephric nephron tubule development; part of metanephric distal tubule development
